Gene list: TR146
Species: Homo sapiens
Database: Harmonizome dataset DepMap CRISPR Gene Dependency
Description: Oral Cavity Squamous Cell Carcinoma cell line (Cancer Dependency Map)
Link: https://depmap.org/portal/cell_line/ACH-001675
Set type: cell line
Association: gene-cell line associations by sensitivity of cell line to gene knockdown
Measurement: relative cell proliferation

Genes (826):
MAT2B, GSTM1, TRMT13, TRIM29, WFDC3, SCN3B, ESAM, PLVAP, MLEC, GABRB2, TBC1D2, GOLIM4, EGLN3, EN1, CLCA2, NUDCD2, ITGA6, CA2, TMEM132D, RGN, EPS15, IGSF22, CEP57, NUP42, EHMT1,
BBS1, USP2, CPT2, OR8D1, PDZD11, TYW1, TRIM25, CIMAP1B, RNF26, SLC17A2, CC2D1B, BSCL2, ARHGAP5, NSMAF, LETMD1, ACOT11, TBC1D10A, CA3, RBMS3, CREG2, H1-1, LDHAL6A, PPM1H, DDX25, FAM124B,
OSER1, CYB5R5, ZSCAN16, SFXN4, TCF7L1, SLC67A2, POFUT1, ECHDC2, KIAA0586, SLC37A2, TXLNA, MSANTD2, NLRP2, PKNOX2, KCTD16, DUSP12, ABCB10, CZIB, PRDM14, CCDC184, CCDC71, RHEBL1, PXMP4, PRCP, DNAJC4,
ZC3H7A, GBA1, PPARA, CLXN, ATP1A2, SLC22A5, MLF1, DUSP21, CADM3, TOP6BL, GRIK2, ZNF232, CST6, SLC30A7, CDK8, CLIC4, GCNT3, CCNJL, SYT12, PTH1R, NUMB, REV1, INHA, S100A6, LIX1L,
ADAMTS12, PRICKLE1, GDAP1, CLU, TAS2R38, FBXO24, KRTAP6-2, PURB, TMED4, BID, MYO5B, CEBPD, COMMD7, GPR39, KIFC1, GLIPR1L1, PCMT1, ADGRG3, PRSS35, FEZ1, JAKMIP3, FUT6, ACP4, ATF1, TYW3,
LAMP5, CCSER1, PRXL2C, CHRNA9, TENT4A, EPHA7, FABP6, RANGRF, RTP4, RTN3, ASAP2, LRRC74A, NFIA, CYP3A4, TM9SF1, LIPJ, FAM120B, CRYZ, GPCPD1, SIMC1, C16orf95, CNIH2, SNX21, PLAC8L1, DAB2IP,
PANX3, OAF, MAP4K2, CAPN7, HCRT, WNT10B, TRIM45, ZBED2, UGCG, ARHGEF1, CNOT6, ACOX2, KRT6C, NR4A3, USHBP1, NAALADL1, TRPA1, TTC9C, PDE4C, PUS3, STMND1, EPG5, SLC71A2, SNAI2, REX1BD,
YIF1A, AK5, TMPO, TMEM161A, REC8, ATRX, UPK3A, CEP104, OTX1, CAMK4, NKX2-3, PF4, SERINC3, PCDHGA5, FAM107A, MAP4K4, CAMSAP2, IL11, GPRC5D, CLMP, DHRS4L2, ATG2A, JMJD7, NKX3-2, CAMK2D,
KRT2, RAB13, OR5AU1, TUBA1A, KATNIP, SAC3D1, ANKRD6, PNMA5, TTLL7, GCK, OVGP1, PCSK9, TROAP, FASTKD4, VWA2, CCNG1, LDLRAD1, USP15, CRHR1, RCCD1, TP63, LRRC26, TM9SF4, ZNF503, FYRD1,
TACSTD2, ZSCAN29, LRRCC1, GLIS2, GRK2, ATP8A1, SLITRK4, CAMK2A, VWA3A, POLD4, SORL1, OR6B1, FAF1, SPZ1, GFY, TAS2R3, GSTA1, ST6GALNAC3, KIFC2, PPIL6, MCOLN2, QPCTL, NINJ1, TTC19, HOXD11,
GPR135, ANP32E, APCS, DNASE1, ARID4A, PDE6C, SIGLEC5, TCEA1, LMNB1, STH, RALYL, ZNF747, FBXL18, MON2, FBXO38, KRTAP10-2, C1QL1, CNTNAP3B, ING2, H1-6, RTP3, TMEM263, MB, PWWP2A, HGD,
C3orf62, CNN3, SLC39A5, BSND, CAPN11, C9orf85, SSTR3, TRANK1, MAP3K11, ZDHHC22, TMEM219, IL6R, STC1, IL12B, ATP9B, MB21D2, FOXL1, HPS6, GDF11, CFAP276, PNPO, TP53AIP1, ZNF506, RFXANK, HOXB6,
HYI, CPA6, NPHS2, TMEM53, MANEAL, TRIM55, KCNMB4, REST, AIMP2, LYPLA1, CHODL, KRT5, PGLYRP4, C1RL, PDZRN4, DNPH1, DIPK1A, RDH5, LRRC73, RASAL3, ZGLP1, C12orf56, MIF, DAGLB, NUDT22,
EPN3, PKLR, USP24, APPL1, SPNS1, MYDGF, SCUBE2, ARSH, SACK1G, HDAC7, OR52I1, RAB33B, UBE2A, IQCF2, CATIP, ADAMTS8, GSTA4, PCBP4, C6orf136, TMED8, VEGFA, ARRB2, UCP3, PSMF1, RCE1,
SLC4A4, LGALS16, EIF2AK3, DCAF8, CACNA1S, ADAMTS14, KLK3, ARRDC2, TPP1, ACP6, RPS6KA6, MATK, EGR2, TOM1L1, MAST1, RCOR2, IZUMO4, CHST11, MOB3C, MKRN1, PAX4, NFKBIA, SEMA4D, VASH1, CSPP1,
SHISAL1, CCDC51, FER1L6, ABAT, ZNF185, SNX5, GJA5, H3C3, HOXA11, PYGM, KAT2B, DNMT3B, TMEM80, SPIN1, TFF2, PODXL, GLYR1, GSTO2, KRTCAP2, IFRD2, CKAP2L, MTX1, ARL6IP6, ENTREP2, GZMA,
SNX32, RABEPK, AIF1, MYG1, ZFPL1, STK35, USP14, ARX, FBXO22, DIP2B, H4C2, LHFPL6, GAS1, CHURC1, DCUN1D4, UBASH3B, MGA, PLEKHG7, CYP2D6, KCNJ10, NAA16, ST8SIA2, ARSJ, C20orf141, FCER1A,
NR2F6, MT1H, USP43, RBM3, DCST1, TEAD3, H4C4, ZNF317, CNIH4, GATA5, UNC5CL, SH3BGRL2, OR6T1, COMP, THAP6, ZNF229, RMND5A, DYNLT2B, PAQR3, RAB2B, GPC1, PRKCQ, KCNH3, KRT4, ABI3,
ADRA1B, ZFAND4, RELL1, ZNF98, MYEOV, TBC1D10B, SLC36A3, ANGPTL6, SYT7, FOXL2NB, SPATA21, DLX3, C3orf80, RTL10, CDC42EP2, ORAI2, RPS6KA4, NAA40, ZNF326, PCLAF, PACS1, PLIN3, PCSK4, ACADM, ALDH16A1,
PHKG1, PLCD1, TYRO3, SMIM7, TAF3, POU2F3, UPB1, WWP1, SLITRK3, WFDC2, C2CD4A, CHSY3, ITGB1, PRKAR2B, ROBO4, ATP6V0E1, SNX19, BCDIN3D, RELL2, DNAJC25, KIF22, SLCO1B3, ERN2, TMEM218, DKK1,
ADGRE5, PRKCH, GLIPR1L2, COL24A1, TMF1, SERPINE1, PIGH, PLBD1, ST6GAL2, PCDHGB2, LGALS13, AKTIP, FLOT1, EFHC2, CAPN3, ENPP7, RNF31, WDR83OS, SERHL2, H3C6, WRNIP1, UBAC1, EEF1E1, SERPINE3, PRKAB2,
CAPN13, PAGR1, VWCE, SLAIN2, RTP5, RASGRP2, PLXNA2, CCDC97, IFIH1, DPP10, SYPL2, IGSF8, PARP9, SMPD4, LTF, ARHGEF25, STX8, GLRA1, ZNF225, GBP5, PCOLCE, UBTD2, SCGB1D2, ZBTB21, IRF2BP1,
THEM4, CAMSAP1, SIGLEC15, GK5, LYPD5, GSTP1, CATSPERG, NKAPD1, NFIL3, ZNF121, LXN, TRAM2, TGOLN2, PCDHB15, ACYP1, SCARB2, SLC25A39, ECPAS, ENDOG, ZNF445, HHAT, KIAA1143, MMP23B, HOXB9, ZKSCAN4,
DAG1, CEP43, LRRC4, CNGB1, HS1BP3, MTMR4, ANKRD52, TMEM165, IFI16, SSX1, ACD, ARHGAP8, GOT1, GLI4, KCNE5, RNF130, EVI5, COQ10B, SCP2D1, SPAST, TPGS2, LAG3, HIBADH, KRTAP5-1, JMY,
NPDC1, AP5B1, ZNF662, ZIM2, PHYKPL, SCGB1D1, RP1, KHK, TIMM17A, ARL4D, PALM3, CXCL8, ZNF621, RASL10A, CHRM5, FYB2, PPP1R3G, CROCC, ENTREP3, SSX5, KCNJ1, CFDP1, AXIN1, BSN, ATP5IF1,
GBP3, TMEM255B, SIGLEC11, RUSF1, OR7G3, CORO1B, GHRL, CES5A, DUSP1, RAPGEF1, OR52N1, RPUSD3, TTC38, SMAGP, CES4A, OR2W1, TSSK6, ACVR1C, PRKAG1, M6PR, TANC2, C1orf53, SPAG4, GCG, RUSC1,
SLC44A4, TRIM46, FCHSD1, SHISA2, CDC42SE1, SATB1, ASCC1, STXBP5, DLX1, EGFR, HPSE, HSD11B1, DUS3L, TMEM126A, TSKS, FUCA1, ZNF419, HJV, OR6C70, PPP1R12C, MSRB3, CPT1A, E2F8, OR2J3, GALNT1,
TEX2, SLC27A1, TIMM8A, RECQL, CHAC1, DIO1, GCC1, ATF6B, DHCR24, PALB2, HERC2, RCN1, DHRS7, PTGES2, NOA1, SPEM2, DHTKD1, GABRA2, SRRM2, TXNDC11, PCNX3, CPEB3, C1orf87, IGFBP1, MPHOSPH8,
PPP6R3, JUND, PABIR1, SLC25A30, ZFX, KCNJ9, UGT1A8, TBC1D2B, DAAM2, ADAM15, BRI3, PITRM1, CHKA, ARSI, MRI1, WFDC1, RRAGC, LIN54, MTARC1, SGCA, YPEL1, HSPA6, PHF2, FZD9, DNAJB13,
EMP1, HSD17B14, RTL8A, ATP10D, CORO2B, DCAF4L1, LAMA4, ITGB1BP1, VSIG10L, HELZ, PDX1, VSIR, APOM, ZNF12, S100P, CHRAC1, ARMC5, RSAD1, C5orf63, MGAT5, CCDC88B, SLC9A7, CEBPA, SH2D1B, TMT1B,
MEPE, MOGS, BAD, CEP295, ACTRT3, ANGEL2, NPBWR1, VCPKMT, POFUT4, TTBK1, ETFB, EIF4EBP3, CTNNAL1, DZANK1, NAP1L5, MACROD1, NAA38, CACHD1, PCDH10, ZNF570, PPIH, BPIFB4, MAGEB3, ABHD15, ITGB7,
COA1, OR7C2, PDE7A, MIB1, MCAT, FAM120AOS, SAAL1, MARCHF10, DCTPP1, NEK9, NINJ2, E2F1, C6orf15, MKS1, ARF1, H2AC25, UBE2E2, PHF19, CLIC3, SLC38A4, COPS9, PID1, GPX2, ADRM1, CRIM1,
MTMR8, TIPARP, GCH1, SIRT3, SLC25A17, KCND3, ORAI3, POGZ, CRABP2, TAAR6, KXD1, NUPR2, SETD4, HCK, CCDC27, PLD6, BRMS1, SCNM1, MLYCD, DDN, MXD1, TSPAN13, RETN, CDX4, GBGT1,
CATSPER2
